# Decreased naive CD8+ T cell proportion

Organism: Homo sapiens
Source: Human Phenotype Ontology gene annotations

Abnormal decrease of the naive CD8+ T cell subpopulation, commonly characterized as CD45RA+, CD45RO-, or CD27+, measured as percentage of total CD8+ T cells in the blood, compared to a reference range for a given sex and age-group. These cells are sometimes also characterized as CD62L+ and CCR7+.

Genes with this phenotype in their diseases (10):
- AK2 (adenylate kinase 2): reticular dysgenesis (OMIM:267500, 1/1)
- IKZF2 (IKAROS family zinc finger 2): immunodysregulation with variable immunodeficiency and autoimmunity (OMIM:621233, 2/2)
- IRF1 (interferon regulatory factor 1): immunodeficiency 117 (OMIM:620668, 2/2)
- IRF4 (interferon regulatory factor 4): immunodeficiency 131 (OMIM:621097, 3/3)
- ITPR3 (inositol 1,4,5-trisphosphate receptor type 3): immunodeficiency 133 (OMIM:621254, 3/3)
- MAN2B2 (mannosidase alpha class 2B member 2): Congenital disorder of glycosylation, type 1EE (OMIM:621140, 1/1)
- PIK3R1 (phosphoinositide-3-kinase regulatory subunit 1): immunodeficiency 36 with lymphoproliferation (OMIM:616005, 4/4)
- POLD3 (DNA polymerase delta 3, accessory subunit): immunodeficiency 122 (OMIM:620869, 2/2)
- SASH3 (SAM and SH3 domain containing 3): immunodeficiency 102 (OMIM:301082, 3/5)
- SMARCAL1 (SNF2 related chromatin remodeling annealing helicase 1): Schimke immuno-osseous dysplasia (ORPHA:1830, frequent)

Identifier: HP:0410377
Synonyms: Decreased naive CD8 T cell proportion; Decreased proportion of naive CD8 T cells; Decreased proportion of naive CD8+ T cells; Reduced proportion of naive CD8 T cells; Reduced proportion of naive thymus-derived CD8-positive, alpha-beta T cells
Parent terms: is a Decreased naive T cell proportion; is a Abnormal naive CD8+ T cell proportion
